# femoral bowing

Organism: Homo sapiens
Source: Harmonizome dataset HPO Gene-Disease Associations
Set type: phenotype
Association: gene-phenotype associations by mapping disease genes to disease phenotypes
Measurement: association by data aggregation

Bowing (abnormal curvature) of the femur. (Human Phenotype Ontology, HP_0002980)

Genes (24):
- CLCN5 (Cl-/H+ antiporter 5)
- COL10A1 (collagen type X alpha 1 chain)
- COL1A1 (collagen type I alpha 1 chain)
- COL1A2 (collagen type I alpha 2 chain)
- CYP27B1 (cytochrome P450 family 27 subfamily B member 1)
- CYP2R1 (cytochrome P450 family 2 subfamily R member 1)
- DYNC2H1 (dynein cytoplasmic 2 heavy chain 1)
- DYNC2I1 (dynein 2 intermediate chain 1)
- FGFR2 (fibroblast growth factor receptor 2)
- FLNA (filamin A)
- GDF5 (growth differentiation factor 5)
- MAN2B1 (mannosidase alpha class 2B member 1)
- MMP13 (matrix metallopeptidase 13)
- NEK8 (NIMA related kinase 8)
- P3H1 (prolyl 3-hydroxylase 1)
- PCYT1A (phosphate cytidylyltransferase 1A, choline)
- PHEX (phosphate regulating endopeptidase X-linked)
- PLOD2 (procollagen-lysine,2-oxoglutarate 5-dioxygenase 2)
- POR (cytochrome p450 oxidoreductase)
- RNU4ATAC (RNA, U4atac small nuclear)
- SCARF2 (scavenger receptor class F member 2)
- SLC34A3 (solute carrier family 34 member 3)
- VDR (vitamin D receptor)
- WNT7A (Wnt family member 7A)

Link: http://compbio.charite.de/hpoweb/showterm?id=HP:0002980
